Organism: Drosophila melanogaster
Source: FlyEnrichr library GO Biological Process GeneRIF
Set type: genes linked to the term through PubMed papers that mention both

Genes (9):
E2f1, Egfr, mir-11, mir-998, PGRP-LF, puc, Pvf1, Pvr, sgg

Gene list: negative regulation of apoptotic signaling pathway (GO:2001234)
